# ascospore-type prospore

Organism: Homo sapiens
Source: Harmonizome dataset COMPARTMENTS Text-mining Protein Localization Evidence Scores
Set type: cellular component
Association: protein-cellular component associations from automated text-mining of biomedical literature
Measurement: association by text-mining

An immature spore undergoing development. The spore usually consists of nucleic acid, prospore membrane(s) that encase the nucleic acid, and ultimately a cell wall that covers the membrane(s). This type of spore is observed in ascospore-forming fungi. (Gene Ontology, GO_0042764)

Genes (56):
PLEKHG4, HEYL, PRSS30P, SEPTIN5, HEY2, MND1, CTDSPL, ADGRL4, MEI1, MOCS2, UGT1A6, TES, PI3, FAP, SLC35A2, CMAS, MMP20, UGT2B7, UGT1A9, WDR20, NSF, CLPX, STAM, SSPN, FZR1,
LEP, SEC63, RIMS1, EXOC6, EIF5A, FMN1, EXOC7, CRYGD, SIL1, FDPS, AOC3, CLPP, ANLN, UGT1A3, SRI, UGT1A4, UGT1A5, CDC14A, MTHFR, AMELX, NFIC, UGT1A1, AMELY, NFIX, FST,
TPM3, BTK, CYP7A1, ITGB1, CTSC, PTCH1
